Organism: Homo sapiens
Source: Enrichr library PFOCR Pathways 2023
Set type: genes read from a pathway figure of a published paper
Resource: https://pfocr.wikipathways.org/

Genes (10):
PGRMC1, SUCLA2, HMBS, TMEM14C, FECH, CPOX, PPOX, CP, UROD, UROS

Gene set: PMC6640082 F2
Study: PMC6640082
